Organism: Homo sapiens
Source: DGIdb

Targets (4):
- CHRM3 (cholinergic receptor muscarinic 3): agonist; GuideToPharmacology
- CHRM4 (cholinergic receptor muscarinic 4): agonist; GuideToPharmacology
- CHRM2 (cholinergic receptor muscarinic 2): agonist; GuideToPharmacology
- CHRM1 (cholinergic receptor muscarinic 1): agonist; GuideToPharmacology

Compound: OXOTREMORINE-M
